# HMGB2

Organism: Homo sapiens
Source: Harmonizome dataset Pathway Commons Protein-Protein Interactions
Set type: interacting protein
Association: protein-protein associations from low-throughput or high-throughput protein-protein interaction data
Measurement: association by data aggregation

high mobility group box 2. This gene encodes a member of the non-histone chromosomal high mobility group protein family. The proteins of this family are chromatin-associated and ubiquitously distributed in the nucleus of higher eukaryotic cells. In vitro studies have demonstrated that this protein is able to efficiently bend DNA and form DNA circles. These studies suggest a role in facilitating cooperative interactions between cis-acting proteins by promoting DNA flexibility. This protein was also reported to be involved in the final ligation step in DNA end-joining processes of DNA double-strand breaks repair and V(D)J recombination. [provided by RefSeq, Jul 2008] (NCBI Entrez Gene Database, 3148)

Genes (1328):
A1CF, AARD, AARS1, ABCE1, ABCF1, ABT1, ACACA, ACAT1, ACLY, ACO2, ACOT13, ACOT9, ACP1, ACSM3, ACTBL2, ACTC1, ACTN4, ACTR2, ACTR3, ADAMTSL4, ADD1, ADD3, AFDN, AGFG1, AHNAK,
AIMP1, AIMP2, AK2, AKAP8, AKR1C1, AKR7A2, ALDH18A1, ALDH1B1, ALDOA, ALKBH2, ALYREF, AMMECR1L, ANAPC15, ANKHD1, ANKRD17, ANP32B, ANXA1, ANXA2, AP2A1, AP2A2, AP2B1, AP2M1, AP2S1, APEX1, API5,
APOBEC3C, APOE, APP, APRT, APTX, AR, ARCN1, ARF5, ARF6, ARHGEF1, ARHGEF2, ARID1A, ARID2, ARID3A, ARID3B, ARL2, ARPC3, ARPC4, ARRB1, ASCC3, ASF1A, ASNS, ASPH, ASXL1, ATAD3A,
ATF2, ATIC, ATP5F1A, ATP5F1B, ATP5F1C, ATP5F1D, ATP5ME, ATP5PO, ATP6V1B2, ATXN2L, AUH, AURKA, AZU1, BAG2, BAG6, BANF1, BCLAF1, BLVRB, BMP2K, BOLA2, BRCA1, BRD7, BROX, BTAF1, BUB3,
BUD23, BUD31, BYSL, BZW2, C19orf53, C1orf35, C1QBP, C8orf33, CABIN1, CACYBP, CAD, CALU, CAMK2G, CAMSAP3, CAND1, CAP1, CAPN1, CAPNS1, CAPRIN1, CAPZA1, CAPZB, CAVIN1, CBL, CBX3, CCAR1,
CCDC124, CCDC28A, CCDC59, CCDC86, CCNB3, CCNG1, CCT2, CCT3, CCT4, CCT5, CCT6A, CCT7, CCT8, CD2AP, CDC5L, CDK1, CDK2, CELF1, CELF2, CENPV, CFAP410, CFL1, CGGBP1, CHAF1A, CHCHD1,
CHCHD3, CHD3, CHD4, CHMP2A, CHMP4B, CHRAC1, CIRBP, CKAP4, CKAP5, CKB, CLIC1, CLIC2, CLIC5, CLIP4, CLNS1A, CLOCK, CLPB, CLTA, CLTB, CLTC, CMAS, CMSS1, CNBP, CNN2, CNOT1,
CNOT8, CNP, COASY, COBLL1, COLGALT1, COMT, COPA, COPB1, COPE, CORO1B, CORO1C, CPNE1, CPSF1, CPSF2, CPSF3, CPSF6, CPSF7, CPT1A, CRCP, CREBBP, CRKL, CSDE1, CSE1L, CSNK1A1, CSNK2A1,
CSNK2A2, CSNK2B, CSTF1, CSTF2, CSTF3, CTBP1, CTCF, CTNND1, CTSD, CTSG, CTSH, CTTN, CWC27, CWF19L1, CYREN, DAB2, DARS1, DAZAP1, DBN1, DBR1, DDB1, DDB2, DDOST, DDX1, DDX17,
DDX18, DDX21, DDX39B, DDX3X, DDX3Y, DDX42, DDX46, DDX47, DDX5, DDX50, DDX54, DDX55, DDX56, DDX6, DECR1, DECR2, DENND6B, DEXI, DFFB, DHRS2, DHX15, DHX16, DHX30, DHX38, DHX8,
DHX9, DIAPH1, DIMT1, DIS3, DIS3L2, DKC1, DLD, DNAH1, DNAJB1, DNAJC7, DNAJC8, DNAJC9, DNM2, DNMT1, DNTTIP1, DPY30, DR1, DRAP1, DRG1, DTYMK, DUS3L, DUX3, DYNC1H1, DYNC1I1, EBAG9,
EBNA1BP2, ECPAS, EDC4, EED, EEF1B2, EEF1D, EEF1E1, EEF2, EFTUD2, EHHADH, EHMT1, EHMT2, EIF1AY, EIF1B, EIF2S1, EIF2S2, EIF2S3, EIF3A, EIF3B, EIF3C, EIF3D, EIF3E, EIF3F, EIF3G, EIF3H,
EIF3I, EIF3K, EIF3L, EIF3M, EIF4A1, EIF4A3, EIF4B, EIF4E, EIF4G1, EIF4G2, EIF4H, EIF5, EIF5B, ELAVL1, ELF1, ELOF1, EMD, EMG1, EML4, ENO1, EPB41, EPB41L1, EPB41L2, EPB41L4A, EPN1,
EPRS1, EPS15, EPS15L1, ERH, ERI1, ERLIN1, ERLIN2, ESD, ESF1, ESRRA, ESYT1, ESYT2, ETF1, EWSR1, EXOSC1, EXOSC2, EXOSC4, EXOSC5, EXOSC6, EXOSC7, FARP1, FARSB, FASN, FASTKD2, FAU,
FBL, FDFT1, FEN1, FERMT3, FGF12, FGFBP1, FHOD1, FIP1L1, FKBP4, FLNA, FLNB, FLNC, FLOT1, FLOT2, FN1, FOS, FOXK1, FOXK2, FSCN1, FTSJ3, FUBP1, FUBP3, FUS, FXR1, FYTTD1,
G3BP1, G3BP2, G6PD, GALE, GALK1, GANAB, GAPDH, GAR1, GARIN6, GART, GCC1, GCN1, GDI2, GEMIN5, GFAP, GLIPR2, GLRX3, GLUD1, GMPS, GNAI3, GNB1L, GOLGA7, GP1BB, GPATCH4, GPKOW,
GRB2, GRB7, GRSF1, GRWD1, GSTK1, GSTO1, GSTP1, GTF2B, GTF2E1, GTF2E2, GTF2F2, GTF2I, GTPBP1, GTPBP10, GTPBP4, GUF1, GZMA, GZMK, H1-0, H1-1, H1-10, H1-2, H1-3, H1-4, H1-5,
H2AC1, H2AZ2, H2BC1, H2BC11, H2BC12L, H2BC13, H3-3A, H3-4, H4C6, HACD3, HADHA, HADHB, HARS1, HARS2, HBA2, HBE1, HBG1, HBG2, HBZ, HDAC1, HDAC2, HDLBP, HEATR1, HEXIM1, HEXIM2,
HIP1, HIP1R, HK2, HKDC1, HMGA1, HMGA2, HMGB1, HMGB3, HMGN3, HNF1A, HNF4A, HNRNPA0, HNRNPA1, HNRNPA2B1, HNRNPA3, HNRNPAB, HNRNPC, HNRNPD, HNRNPDL, HNRNPF, HNRNPH1, HNRNPH2, HNRNPH3, HNRNPK, HNRNPL,
HNRNPLL, HNRNPM, HNRNPR, HNRNPU, HNRNPUL2, HP1BP3, HPF1, HRAS, HS2ST1, HSD17B10, HSD17B4, HSDL2, HSP90AA1, HSP90AB1, HSPA1B, HSPA5, HSPA7, HSPA8, HSPA9, HSPB1, HSPD1, HSPE1, HSPG2, HYCC2, IARS1,
IDI1, IFI16, IFRD2, IGF2BP1, IGF2BP2, IGF2BP3, IGF2R, IGHG1, IK, ILF2, ILF3, ILK, IMMT, IMP3, IMPDH2, INO80E, INPPL1, INTS3, IPO4, IPO5, IPO7, IPPK, IQGAP1, IST1, ITGA4,
ITGA5, ITGAV, ITGB1, ITSN2, KANK2, KANSL2, KARS1, KCNAB1, KCNAB2, KCTD12, KDM4D, KHDRBS1, KHSRP, KIDINS220, KIF2C, KIFC1, KLF16, KLF3, KPNA2, KPNB1, KRT1, KRT10, KRT16, KRT18, KRT19,
KRT2, KRT31, KRT5, KRT6A, KRT8, KRT9, LAD1, LARP1, LARS1, LASP1, LCP1, LDHA, LDHB, LGALS1, LIG3, LIN28B, LIN7C, LMNA, LMNB1, LONP1, LRBA, LRPPRC, LRRC47, LRRC59, LSG1,
LSM1, LSM12, LSM14A, LSM14B, LSM2, LSM3, LSM6, LSM7, LUC7L, LUC7L2, LUC7L3, LYPLA1, LYPLA2, LYZ, MACF1, MACROD1, MACROH2A1, MAP1S, MAP2, MAP4, MAP4K4, MAPK1, MAPKAPK3, MAPKAPK5, MAPRE1,
MARCKS, MARCKSL1, MARK2, MARS1, MATR3, MAZ, MBD2, MBNL1, MCM2, MCM3, MCM4, MCM5, MCM6, MCM7, MDC1, MDH2, MDM2, MDN1, ME2, MEMO1, METAP2, METTL1, METTL17, MGME1, MGMT,
MICU1, MIDEAS, MIF, MNDA, MOGS, MORF4L2, MPG, MPHOSPH10, MPO, MPP1, MRM1, MRPL11, MRPL13, MRPL16, MRPL19, MRPL40, MRPL43, MRPL48, MRPS12, MRPS18B, MRPS2, MRPS23, MRPS27, MRPS28, MRPS34,
MRPS6, MRPS9, MRTO4, MSH2, MSH3, MSH6, MSI2, MSL3, MSN, MTA3, MTCL3, MTDH, MTHFD1, MTHFD1L, MTREX, MYBBP1A, MYH10, MYH9, MYL12B, MYL4, MYL6, MYO18A, NAA15, NAA38, NACA,
NAPA, NAPG, NARS1, NARS2, NAT10, NAV3, NCBP1, NCBP3, NDUFA2, NDUFA5, NDUFA9, NDUFS1, NDUFS3, NDUFV2, NECAP2, NELFA, NELFB, NELFCD, NFAT5, NFATC2, NFATC2IP, NFIA, NFIC, NFKB1, NGEF,
NHP2, NME1, NME2, NMT1, NOA1, NOB1, NOC2L, NOC4L, NOL7, NOLC1, NONO, NOP16, NOP53, NOP56, NOP58, NOP9, NOPCHAP1, NPLOC4, NPM1, NQO1, NR2F1, NR2F2, NR2F6, NR3C1, NR4A1,
NSRP1, NSUN2, NTPCR, NUCLEOLIN, NUDC, NUDT16, NUDT21, NUP155, NUP205, NUP210, NUP214, NUP93, NUSAP1, NXF1, OLA1, ONECUT1, OTUD6B, P4HB, PA2G4, PABPC1, PABPC4, PABPN1, PAFAH1B2, PAFAH1B3, PAICS,
PARP1, PARP2, PATL1, PATZ1, PBXIP1, PCBP1, PCBP2, PCLO, PCM1, PCMT1, PCNA, PDAP1, PDCD10, PDCD5, PDCD6, PDCD6IP, PDF, PDHA1, PDHB, PDIA6, PDLIM5, PECR, PEG10, PEG3, PELP1,
PES1, PFDN2, PFKL, PFKP, PFN1, PGAM5, PGD, PGK1, PGR, PHB1, PHB2, PHF5A, PHGDH, PI4KA, PICALM, PIK3R2, PIN1, PIN4, PIP4K2A, PKM, PKNOX1, PKP3, PLEC, PLK1, PLOD1,
PMVK, PNKP, PNO1, PNP, POLB, POLD1, POLD2, POLD3, POLDIP3, POLE2, POLG, POLG2, POLR1C, POLR1D, POLR2A, POLR2B, POLR2C, POLR2E, POLR2H, POLR2I, POLR3A, POLR3B, POLR3C, POLR3D, POLR3E,
POLR3F, POLR3H, POLRMT, POP1, POP4, POP5, POU2F1, POU2F2, POU3F1, POU5F1, PPA1, PPARG, PPIA, PPID, PPIH, PPIL1, PPP1CA, PPP1CB, PPP1CC, PPP1R10, PPP1R8, PPP2CA, PPP2R1A, PPP2R3B, PPP6R3,
PPT1, PRDM16, PRDX1, PRDX2, PRDX3, PRDX6, PRKCB, PRKCI, PRKDC, PRMT1, PRMT5, PRP4K, PRPF19, PRPF3, PRPF31, PRPF4, PRPF6, PRPF8, PRPS2, PRR15, PRRC2A, PRRC2C, PSIP1, PSMA1, PSMA2,
PSMA3, PSMA4, PSMA5, PSMA6, PSMA7, PSMB1, PSMB2, PSMB3, PSMB5, PSMB6, PSMC5, PSMC6, PSMD11, PSMD12, PSMD13, PSMD2, PSMD4, PSMD9, PSME3, PSMG1, PSMG2, PSPC1, PTBP1, PTBP3, PTGES3,
PTPN11, PTPN23, PUF60, PUM1, PUS1, PUS7, PUS7L, PYCR1, QARS, QKI, RAB10, RAB11B, RAB35, RAB5C, RAB7A, RABEPK, RAC1, RAC2, RACK1, RAD50, RAD51AP1, RAE1, RAG1, RALY, RAMAC,
RAN, RANBP1, RAP1B, RAP2B, RARS1, RASAL3, RAVER1, RBBP4, RBM10, RBM12, RBM14, RBM15, RBM17, RBM19, RBM22, RBM26, RBM27, RBM28, RBM3, RBM39, RBM4, RBM42, RBMS1, RBMX, RCC1,
RCC2, RECQL, REPIN1, RFC1, RFC2, RFC3, RFC4, RFC5, RNASE3, RNASEH1, RNH1, RNMT, RPA1, RPA2, RPA3, RPL10, RPL10A, RPL11, RPL12, RPL13, RPL13A, RPL14, RPL15, RPL17, RPL18,
RPL18A, RPL19, RPL21, RPL22, RPL23, RPL23A, RPL24, RPL26, RPL26L1, RPL27, RPL27A, RPL28, RPL29, RPL3, RPL30, RPL31, RPL32, RPL35, RPL36, RPL36A, RPL37, RPL38, RPL39L, RPL4, RPL5,
RPL6, RPL7, RPL7A, RPL8, RPLP0, RPLP2, RPN1, RPP30, RPP38, RPS10, RPS11, RPS12, RPS13, RPS14, RPS15, RPS15A, RPS16, RPS17, RPS18, RPS19, RPS2, RPS20, RPS21, RPS23, RPS24,
RPS25, RPS26, RPS27, RPS28, RPS29, RPS3, RPS3A, RPS4X, RPS4Y1, RPS4Y2, RPS5, RPS6, RPS7, RPS8, RPS9, RPSA, RRP12, RSL1D1, RSU1, RTCA, RTCB, RTRAF, RUVBL1, RUVBL2, RXRB,
S100A10, S100A7, S100A8, SAP130, SAR1A, SAR1B, SART1, SART3, SATB1, SCAF11, SCAF4, SCAF8, SCAP, SCRIB, SDAD1, SDCBP, SDHA, SDHB, SEC22B, SEC23B, SEC24C, SEC31A, SEC61B, SEPTIN2, SEPTIN7,
SEPTIN9, SERBP1, SERTAD1, SET, SF1, SF3A1, SF3A3, SF3B1, SF3B2, SF3B3, SF3B4, SF3B5, SFPQ, SGPL1, SHMT2, SIN3B, SIPA1, SLAIN2, SLC1A3, SLC25A1, SLC25A5, SLC2A1, SLC3A2, SLIRP, SMAP2,
SMARCA4, SMARCA5, SMARCAL1, SMARCB1, SMARCC1, SMARCC2, SMARCE1, SMCHD1, SMU1, SMURF2, SNAP23, SND1, SNRNP200, SNRNP70, SNRPA, SNRPA1, SNRPB, SNRPB2, SNRPC, SNRPD1, SNRPD2, SNRPD3, SNRPE, SNRPF, SNU13,
SNX3, SOX15, SOX9, SP1, SP3, SPACA9, SPANXN4, SPATS2L, SPC24, SPRR4, SPTBN1, SREK1, SRI, SRM, SRP14, SRP19, SRP9, SRPRA, SRRT, SRSF1, SRSF11, SRSF2, SRSF3, SRSF4, SRSF5,
SRSF6, SRSF7, SRSF9, SSB, SSBP1, SSRP1, ST13, STAT5B, STIP1, STMN1, STOM, STON2, STRAP, STX4, STXBP3, SUB1, SUPT16H, SUPT4H1, SUPT5H, SUPV3L1, SYK, SYNCRIP, SYNE1, TAF15, TAGLN2,
TARDBP, TARS1, TARS2, TBC1D15, TBC1D22B, TBL2, TCERG1, TCP1, TDP1, TERF1, TERF2, TERF2IP, TFAM, TFAP4, TFB2M, TFCP2, TFCP2L1, TFPI, TFRC, TGM2, THAP11, THRAP3, THUMPD1, THYN1, TIA1,
TIAL1, TIMM13, TJP1, TJP2, TK1, TKT, TLN1, TMA7, TMEM214, TMEM252, TMPO, TNPO1, TOMM34, TOP1, TOP2A, TOPBP1, TOX4, TP53, TPM3, TPR, TRA2B, TRAF6, TRAP1, TRIM25, TRIM28,
TRIM29, TRIM44, TRMT112, TRMT2A, TRMT6, TRMT61A, TSLIG2, TSLIG3A, TSLIG3B, TSN, TSR1, TTC9C, TTF2, TTLL12, TTLL7, TTN, TUBA1C, TUBB, TUBB4B, TUBB6, TUFM, TXN, TYMS, U2AF1, U2AF2,
U2SURP, UBA52, UBAP2L, UBC, UBD, UBE2L3, UBE2M, UBE2N, UBE2S, UBL5, UBP1, UCK2, UHRF1, UHRF2, UPF1, USF2, USP10, USP15, USP39, USP7, UTP18, VAMP8, VAPA, VARS1, VARS2,
VASP, VCAM1, VCL, VCP, VCY, VDAC1, VDAC2, VIM, VPS26A, VPS28, VPS35, VRK1, VTA1, WDR36, WDR5, WIZ, XPA, XPO1, XPO5, XRCC1, XRCC5, XRCC6, XRN2, YARS1, YBX1,
YBX3, YEATS2, YES1, YTHDF2, YTHDF3, YWHAB, YWHAE, YWHAG, YWHAH, YWHAQ, YWHAZ, ZBTB7A, ZBTB7B, ZC2HC1A, ZC3H15, ZC3H4, ZC3HAV1, ZCCHC8, ZFP91, ZHX3, ZNF239, ZNF335, ZNF462, ZNF787, ZRANB2,
ZW10, ZYX, ZZZ3

Link: http://www.ncbi.nlm.nih.gov/gene/3148
